GO term: galactosylceramide metabolic process
Species: Homo sapiens
Database: Gene Ontology annotations
Description: The chemical reactions and pathways involving galactosylceramides, any compound formed by the replacement of the glycosidic hydroxyl group of a cyclic form of galactose by a ceramide group.
Identifier: GO:0006681
Synonyms: galactosylceramide metabolism
Parent terms: is a glycosylceramide metabolic process; is a galactolipid metabolic process
Child terms with annotated genes: galactosylceramide biosynthetic process (3); galactosylceramide catabolic process (3)
Aspect: biological process
Evidence codes: IEA electronic annotation; ISS sequence or structural similarity

Genes annotated directly (1):
- GAL3ST1 (galactose-3-O-sulfotransferase 1): involved in, ISS; IEA

Further genes annotated to more specific terms (5):
FA2H, GALC, UGT8, PSAP, GBA3
